Organism: Homo sapiens
Source: Gene Ontology annotations
Aspect: biological process
Evidence codes: IBA biological aspect of ancestor; ISS sequence or structural similarity

Genes annotated directly (2):
- PRL (prolactin): involved in, IBA
- XBP1 (X-box binding protein 1): involved in, ISS

GO term: positive regulation of lactation
Any process that activates or increases the frequency, rate or extent of lactation.
Identifier: GO:1903489
Synonyms: up regulation of lactation; up-regulation of lactation; upregulation of lactation
Parent terms: is a positive regulation of secretion; is a positive regulation of developmental process; is a positive regulation of multicellular organismal process; is a regulation of lactation
Regulates: positively regulates lactation
